abolished protein localization to chromatin during meiosis I
Schizosaccharomyces pombe, PomBase single-locus phenotype annotations

A cell phenotype in which the localization of a protein to chromatin is abolished during the first meiotic nuclear division.

Identifier: FYPO:0006161
Synonyms: abolished protein localisation to chromatin during meiosis I; abolished protein localization to chromatin during first meiotic nuclear division; protein localization to chromatin during meiosis I replication abolished
Parent terms: is a abolished protein localization to chromatin
Child terms with annotated genes: abolished protein localization to centromere central core during meiosis I (1)

Genes whose perturbation gives this phenotype (1):
- taz1 (telomere length regulator): taz1-uv3 (amino_acid_mutation, Not assayed or wild type, microscopy) PMID:17632059

Further genes annotated to more specific terms (1):
bub1
